GOBP_RESPONSE_TO_LEPTIN
Homo sapiens, MSigDB 2026.2.Hs, GO biological process

response to leptin

Exact source: GO:0044321

Members (22):
- ADIPOR1 (adiponectin receptor 1)
- CCND1 (cyclin D1)
- LRP2 (LDL receptor related protein 2)
- INHBB (inhibin subunit beta B)
- MKKS (MKKS centrosomal shuttling protein)
- LEPR (leptin receptor)
- BBS2 (Bardet-Biedl syndrome 2)
- CCNA2 (cyclin A2)
- GCK (glucokinase)
- FGB (fibrinogen beta chain)
- SIRT1 (sirtuin 1)
- LEP (leptin)
- CA3 (carbonic anhydrase 3)
- SLC6A3 (solute carrier family 6 member 3)
- STAT3 (signal transducer and activator of transcription 3)
- EDN1 (endothelin 1)
- BBS4 (Bardet-Biedl syndrome 4)
- NR1D1 (nuclear receptor subfamily 1 group D member 1)
- UGCG (UDP-glucose ceramide glucosyltransferase)
- FGF23 (fibroblast growth factor 23)
- NR4A3 (nuclear receptor subfamily 4 group A member 3)
- PID1 (phosphotyrosine interaction domain containing 1)
